# microtubule plus-end (GO:0035371)

Organism: Caenorhabditis elegans
Source: WormEnrichr library Coexpression Predicted GO Cellular Component 2018
Set type: genes predicted for the term from their co-expression with genes already linked to it

Genes (108):
ama-1, ani-1, apc-1, apc-17, apr-1, aspm-1, atm-1, bmk-1, capg-1, cku-70, cmtr-1, cpsf-1, cyk-4, dcr-1, ddx-15, ddx-19, div-1, dna-2, dog-1, emb-5, F25G6.9, F54B3.1, gcn-2, gip-1, glh-3,
glo-2, glp-1, gon-4, hcp-1, hcp-4, hcp-6, him-1, hira-1, hmp-2, hsr-9, htp-3, icp-1, imb-3, isw-1, klp-19, knl-2, let-711, lex-1, lin-13, lin-5, math-33, mcm-2, mcm-3, mcm-4, mel-28,
mep-1, mes-4, met-2, mre-11, mut-7, nmy-2, nop-1, npp-10, npp-15, npp-16, pfs-2, phf-10, pig-1, pis-1, pold-1, pole-1, pqe-1, pqn-59, prp-8, rgr-1, rha-1, rpb-2, rrf-3, rsa-2, sas-1,
scc-1, scc-2, scc-3, sep-1, set-16, sftb-1, smc-3, smc-4, smc-6, snrp-200, spd-1, spd-2, spdl-1, spr-5, spt-5, srgp-1, sumv-1, swsn-2.2, taf-1, tba-1, tim-1, tlk-1, top-2, trr-1, ubq-1,
ubr-5, ulp-2, unc-40, vab-1, wapl-1, Y67H2A.10, ythc-2, zen-4
